Organism: Drosophila melanogaster
Source: Gene Ontology annotations
Aspect: biological process
Evidence codes: IMP mutant phenotype

Genes annotated directly (18):
- Elp3 (Elongator complex protein 3): involved in, IMP PMID:21288872
- Set2 (SET domain containing 2): involved in, IMP PMID:17560546
- Raf (Raf oncogene): involved in, IMP PMID:16182526
- Alh (Alhambra): involved in, IMP PMID:11165485
- Eip63E (Ecdysone-induced protein 63E): involved in, IMP PMID:10772789
- Mmp1 (Matrix metalloproteinase 1): involved in, IMP PMID:12530966
- Ras85D (Ras oncogene at 85D): involved in, IMP PMID:16182526
- D (Dichaete): involved in, IMP PMID:10625538
- wech (wech): involved in, IMP PMID:8725239
- Pi3K92E (Phosphatidylinositol 3-kinase 92E): involved in, IMP PMID:16182526
- ouib (ouija board): involved in, IMP PMID:26658797
- nvd (neverland): involved in, IMP PMID:16763204
- ash2 (absent, small, or homeotic discs 2): involved in, IMP PMID:23197473
- sas (stranded at second): involved in, IMP PMID:1339334
- bs (blistered): involved in, IMP PMID:9550715
- Top1 (Topoisomerase 1): involved in, IMP PMID:10885744
- Mes2 (Mesoderm-expressed 2): involved in, IMP PMID:17029287
- ecd (ecdysoneless): involved in, IMP PMID:15128659

Further genes annotated to more specific terms (54):
AdamTS-A, Apc, Apc2, arm, Axn, BthD, btsz, caps, chic, Cht2, ck, CrebA, Dad, deltaCOP, dlg1, egl, Eogt, ft, fz, fz2, gammaCOP, gbb, hh, jar, knk,
l(2)gl, Lcp1, Lcp2, Lcp3, Lcp65Ab1, Lcp65Ag1, Lcp9, lgs, Moe, obst-A, pan, Pu, pygo, rho, Sar1, scrib, sds22, Sec13, Sec23, Ser, serp, sgg, SoxN, SPARC, SrpRbeta,
Torsin, trn, verm, wg

GO term: instar larval development
The process whose specific outcome is the progression of the larva over time, from its formation to the mature structure. This begins with the newly hatched first-instar larva, through its maturation to the end of the last larval stage. An example of this process is found in Drosophila melanogaster.
Identifier: GO:0002168
Parent terms: is a larval development; is a instar larval or pupal development
Child terms with annotated genes: larval salivary gland morphogenesis (11); larval fat body development (3); larval chitin-based cuticle development (33); morphogenesis of larval imaginal disc epithelium (7)
